Gene set: HS618T LUNG
Species: Homo sapiens
Database: Enrichr library Cancer Cell Line Encyclopedia
Set type: genes highly expressed in a cancer cell line relative to other lines
Resource: https://portals.broadinstitute.org/ccle/home

Genes (88):
ACTG2 ACVRL1 ADAM33 ADGRL4 AK5 ANKRD35 ANO4 ASPN C1QTNF2 CD248 CDK15 CHRM2 CNTN3 COL10A1 COL6A6 COX7A1 CPED1 CTSK CYGB DCN DSEL EMILIN1 EVA1B F2RL2 FAM162B
FBLN5 FGF5 FGF7 FOXF1 FOXL1 GABBR2 GALNT15 GREM2 HERC4 HGF HSPB6 INMT INSC IRAG1 KIRREL3 KRTAP1-5 KRTAP4-12 LCE2B LINC-PINT LOC100506582 LOC255480 LOC400550 LOC404266 LRRN3 LRRN4CL
MAGI2-AS3 MMP19 MRGPRF MXRA8 NEXN-AS1 NFASC PAMR1 PCDH18 PCDHGA11 PDCD1LG2 PDE5A PDGFRB PLPPR4 PODN PRRX2 PSG1 PSG2 PSG5 PSG9 SGIP1 SPON2 SSTR1 SYNPO2L TBX2 TBX4
TBX5 TCF21 TMEM119 TMEM204 TMEM35A TMTC1 TNFRSF11B TRPA1 TWIST2 WFDC1 WNT16 WNT5B XG
